# camera-type eye development

Organism: Rattus norvegicus
Source: Gene Ontology annotations
Aspect: biological process
Further genes annotated only to more specific terms: 341
Evidence codes: IBA biological aspect of ancestor; IEA electronic annotation; IEP expression pattern; ISO sequence orthology; ISS sequence or structural similarity

The process whose specific outcome is the progression of the camera-type eye over time, from its formation to the mature structure. The camera-type eye is an organ of sight that receives light through an aperture and focuses it through a lens, projecting it on a photoreceptor field.

Genes annotated directly (21):
- Chd7 (chromodomain helicase DNA binding protein 7): acts upstream of or within, ISO | involved in, IEA
- Cryba4 (crystallin, beta A4): involved in, IEA; ISO
- Crybb2 (crystallin, beta B2): acts upstream of or within, ISO | involved in, IEP PMID:8706714
- Cyp1a1 (cytochrome P450, family 1, subfamily a, polypeptide 1): involved in, IEP PMID:15967433
- Fbn1 (fibrillin 1): involved in, IEA; ISO
- Fbn2 (fibrillin 2): involved in, IEA; ISO
- Hes5 (hes family bHLH transcription factor 5): involved in, ISS; ISO
- Hnrnpk (heterogeneous nuclear ribonucleoprotein K): involved in, IEP PMID:16488668
- Lama1 (laminin subunit alpha 1): involved in, IBA
- Mtnr1a (melatonin receptor 1A): involved in, IEP PMID:12890503
- Mtnr1b (melatonin receptor 1B): involved in, IEP PMID:12890503
- Neurod4 (neuronal differentiation 4): acts upstream of or within, ISO | involved in, IBA
- Prss56 (serine protease 56): acts upstream of or within, ISO | involved in, IEA; ISO
- Rara (retinoic acid receptor, alpha): involved in, IEA
- Rarb (retinoic acid receptor, beta): involved in, IEA
- Rarg (retinoic acid receptor, gamma): acts upstream of or within, ISO | involved in, IEA
- Rpe65 (retinoid isomerohydrolase RPE65): involved in, IEP PMID:9512345
- Rpgrip1l (Rpgrip1-like): acts upstream of or within, ISO | involved in, IEA
- Stra6 (signaling receptor and transporter of retinol STRA6): involved in, ISS; ISO
- Tsku (tsukushi, small leucine rich proteoglycan): acts upstream of or within, ISS; ISO
- Wt1 (WT1 transcription factor): acts upstream of or within, ISO | involved in, ISS

Genes annotated directly: acts upstream of or within, ISO (61):
- Pcnt (pericentrin)
- Lim2 (lens intrinsic membrane protein 2)
- B3glct (beta 3-glucosyltransferase)
- Rxra (retinoid X receptor alpha)
- Rcn1 (reticulocalbin 1)
- Ski (Ski proto-oncogene)
- Pknox1 (PBX/knotted 1 homeobox 1)
- Aldh1a2 (aldehyde dehydrogenase 1 family, member A2)
- Mitf (melanocyte inducing transcription factor)
- Mab21l1 (mab-21 like 1)
- Foxc1 (forkhead box C1)
- Ihh (Indian hedgehog signaling molecule)
- Foxc2 (forkhead box C2)
- Tmem231 (transmembrane protein 231)
- Vax1 (ventral anterior homeobox 1)
- Jag1 (jagged canonical Notch ligand 1)
- Gja8 (gap junction protein, alpha 8)
- Mterf4 (mitochondrial transcription termination factor 4)
- Gpd2 (glycerol-3-phosphate dehydrogenase 2)
- Neurod1 (neuronal differentiation 1)
- Abi2 (abl-interactor 2)
- Lmx1b (LIM homeobox transcription factor 1 beta)
- Cryba1 (crystallin, beta A1)
- Slc25a25 (solute carrier family 25 member 25)
- Foxp2 (forkhead box P2)
- Gnat2 (G protein subunit alpha transducin 2)
- Rax (retina and anterior neural fold homeobox)
- Arhgap35 (Rho GTPase activating protein 35)
- Slitrk6 (SLIT and NTRK-like family, member 6)
- Hesx1 (HESX homeobox 1)
- Gli3 (GLI family zinc finger 3)
- Gas1 (growth arrest-specific 1)
- Vsx2 (visual system homeobox 2)
- Hsf4 (heat shock transcription factor 4)
- Grhl2 (grainyhead-like transcription factor 2)
- Twsg1 (twisted gastrulation BMP signaling modulator 1)
- Fkbp8 (FKBP prolyl isomerase 8)
- Myf5 (myogenic factor 5)
- Pax2 (paired box 2)
- Tbc1d32 (TBC1 domain family, member 32)
- Cdkn1c (cyclin-dependent kinase inhibitor 1C)
- Pax6 (paired box 6)
- Mab21l2 (mab-21 like 2)
- Med1 (mediator complex subunit 1)
- Wdpcp (WD repeat containing planar cell polarity effector)
- Cryab (crystallin, alpha B)
- Cryaa (crystallin, alpha A)
- Map3k1 (mitogen-activated protein kinase kinase kinase 1)
- Vax2 (ventral anterior homeobox 2)
- Nr2e1 (nuclear receptor subfamily 2, group E, member 1)
- Cc2d2a (coiled-coil and C2 domain containing 2A)
- Bmpr1b (bone morphogenetic protein receptor type 1B)
- Foxe3 (forkhead box E3)
- Cmtm6 (CKLF-like MARVEL transmembrane domain containing 6)
- Bmp4 (bone morphogenetic protein 4)
- Crygc (crystallin, gamma C)
- B9d1 (B9 domain containing 1)
- Six3 (SIX homeobox 3)
- Tbc1d20 (TBC1 domain family, member 20)
- Shh (sonic hedgehog signaling molecule)
- Fkrp (fukutin related protein)

Genes annotated directly: involved in, ISO (7):
Ahr, Cacna1c, Efemp1, Fat1, Nfix, Pitx2, Rab3gap1

Identifier: GO:0043010
Parent terms: is a eye development
Child terms with annotated genes: extraocular skeletal muscle development (6); lens development in camera-type eye (87); trabecular meshwork development (3); embryonic camera-type eye development (41); post-embryonic camera-type eye development (11); camera-type eye morphogenesis (157); retina development in camera-type eye (233); eyelid development in camera-type eye (16); cornea development in camera-type eye (11); hyaloid vascular plexus regression (8)
